Organism: Homo sapiens
Source: Harmonizome dataset WikiPathways Pathways 2024
Set type: pathway
Association: protein-pathway associations from curated pathways
Measurement: association by literature curation

Genes (9):
- ASS1 (argininosuccinate synthase 1)
- OTC (ornithine transcarbamylase)
- ASL (argininosuccinate lyase)
- SLC25A13 (solute carrier family 25 member 13)
- SLC25A15 (solute carrier family 25 member 15)
- CPS1 (carbamoyl-phosphate synthase 1)
- ARG1 (arginase 1)
- GLS2 (glutaminase 2)
- NAGS (N-acetylglutamate synthase)

Set: Urea cycle and related diseases
Link: https://www.wikipathways.org/pathways/WP4571.html
